Organism: Homo sapiens
Source: ChEA3 tissue library, circulatory
Content: genes co-expressed with the factor in samples of this tissue

Co-expressed genes (300):
ELK3 NFATC1 FAM78A PIK3C2B HOXA7 TNFRSF14 C1orf226 TNFSF10 ZBED3 AC009336.19 GDPD5 HLA-E FIGNL2 ELMO1 ALDH1A2 MLLT6 ZNF467 STARD8 GATA2 GATA3 GIMAP1 VGLL4 NOS1AP PHF2 SEMA6C
RXRA SOX18 TSPAN18 RNASE1 CAVIN2 FOXO1 HOXA6 TRIM24 DAB2IP SELENON CEP68 NR2F2 NHSL2 GGA3 RALGAPA2 VWF SOX13 RNF44 FCGRT NOS3 MANSC1 MARCKSL1 CASKIN2 VWFP1 NBEAL2
WWTR1 ACE DLL1 KCTD12 TLE3 ERG TMCC3 MAML3 CYYR1 BCAM SHANK3 CMIP DMTN HOXA9 EFCC1 SMARCC2 BTG2 ARHGAP17 PLVAP SLC30A3 MAML1 ADCY4 C1QTNF6 ENTPD1 ZNF608
ARAP3 GPR162 AQP1 FGD5 LDLRAD3 ST6GAL1 C1QTNF5 PLXND1 PROCR ABCD4 HIP1 SHROOM2 MYRIP PBX2 MVB12B MTMR9LP HAPLN3 FNBP1 NFATC2 NECTIN1 JCAD SLC12A9 MDK JUP NID1
PDCD7 FLI1 TCN2 DYRK1B RPH3AL GDF3 NRARP FBXL7 VAMP5 HOXA10 NHSL3 RGS12 SLC45A3 HOXD4 FAM43A RAI2 GGT5 AC255361.1 MBD6 EBF4 PLTP LDB2 TMEM94 SHE BRD3
CCDC88C BMF HOXA11 RANBP10 NPR1 SLC25A29 ZDHHC14 SLC35E2B MAP3K11 DUSP4 KCNN3 NKAIN2 SHC2 CCDC159 TSPAN14 SNN ZNF521 PRICKLE1 ADAMTS7P1 DOCK6 CDH24 CTCF TSPAN11 TNFRSF1B EMCN
DCHS1 USP51 SCARA3 ARHGEF15 HOXA4 PRCP CCM2L CLEC14A NYNRIN MEX3A TGM2 DAPK1 MDFI GPR146 MKNK2 ARHGAP27 TIE1 SH3BP5 NEIL1 EPHB4 TMEM255B LRRC4 SKAP2 TAMALIN INPP5D
PRICKLE4 WWC3 TNS2 THRA RGS7BP ZNF362 AR DGLUCY SIPA1 RHOJ TTYH3 CRAMP1 ZMIZ1 ESAM MTUS1 TLE2 LIMD2 ACKR3 CLSTN3 SPNS2 RAMP2 NXN CIDEB ZNF711 NINL
TRAF7 VWCE MAN1C1 MLXIP ABI3 EPAS1 SOX4 CNNM3 CTTNBP2NL SLC40A1 ARRB1 THSD1 ANKS1A C17orf58 GIMAP2 OSBP2 CFI LHX6 ABLIM1 MMRN2 MAN2A2 CERS4 EIF4BP7 KDM6B COL23A1
LRP5 MAFB ATG16L2 PACS2 ADGRL1 MED12 FAM171A2 CPNE5 PRR29 HSPG2 MATCAP1 CIC SLC23A2 PIK3R3 GCNT2 RP11-1166P10.1 LATS2 WDTC1 ANO8 ZNF358 UBN1 PRXL2A ZNF423 ROBO3 SAMD14
ANGEL1 MAP3K3 FLT4 SEMA3F CYP27A1 FBRSL1 TMEM88 SUOX RP11-691N7.6 HOXB7 MINK1 RAB15 RP11-183G22.1 CDCP2 LRCOL1 RGL2 NDRG4 RFX1 RUNX1T1 HHEX DACH1 HOXA2 ULK1 WASF2 PLXNB3
C1orf115 HOXB3 BMP4 REC8 GASK1B BEX4 TACSTD2 RP11-506K19.1 SEC31B DNAJC5G CADM4 AP2A2 HOXB4 HERC2P2 MMP15 COL18A1 TAF1C NRP2 SMARCE1 PCDHGB7 HOXA5 PRRG2 CCDC120 F2R ADAMTS7

Transcription factor: TSHZ1 (teashirt zinc finger homeobox 1)
